# ZNF607 (zinc finger protein 607)

Organism: Homo sapiens
Source: ChEA3 tissue library, cervix
Content: genes co-expressed with the factor in samples of this tissue

Co-expressed genes (299):
DHX57, IFT70A, ANKRD18EP, GPAM, MIPEP, ZNF41, MBLAC2, UHRF2, SMARCAD1, ALG10, EXD2, ZNF112, RAB11FIP2, NIPA1, ANKEF1, RIC1, DONSON, RP11-564D11.3, RMP64, ZNF180, ZNF189, MTRF1L, NTAQ1, ZNF343, PLPP6,
SACS, PRDM4, PPP6R3, DCLRE1A, SLC35G1, CEP170P1, DMRTA1, TMEM62, LMBR1, C10orf88, ZNF75D, BP-21264C1.1, TAB3, TXNRD3, SLC35G2, LRIG3, ZKSCAN2, RYK, USP31, ZNF248, ASCC3, DNAJC9, ZNF510, LRRC37A17P, BMS1P22,
HNRNPA1L2, ZNF33B, POC5, PKP4, ZBTB14, IFT70B, DHX15, GNPNAT1, ENDOD1, CAND1, AGGF1, PARG, NCBP1, ARHGAP42, CSNK2A1, UBA5, POFUT1, CUZD1, ARHGEF7, GAD1, RBM12, TTBK2, SMG1P6, GMPS, ZNF322,
HSP90B2P, TOPBP1, FAM91A1, POT1, PPM1A, SPECC1L, RPL23AP81, KLHL23, ASTE1, VANGL1, DUXAP9, TTI1, GUF1, RP11-1023L17.1, CHIC1, ZNF81, CCDC87, ITGA2, ADO, NCBP2, PHF14, PTPDC1, KLHL42, HACD3, DCAF17,
MLH3, SHLD2, TAOK1, CTD-2583A14.9, RALGAPB, XPO4, NTAN1P2, ZNF770, PTPN9, AMMECR1L, DST, PMCH, FANCM, CIBAR1, SMAD5, HEMK2, ECPAS, PUS7L, UBE3A, ZMYM4, ZNF417, WDR35, KTN1, STN1, USP30,
IPO11, CFAP44, CIP2A, NLK, HEATR1, SPICE1, LDHAL6B, BMS1P10, MTAP, CASP8AP2, WASHC5, ANKRD20A3P, TMX2P1, NFXL1, TMEM161B, ATP10D, TMEM245, POLE2, ZFYVE9, HECTD1, ATXN7L3B, ZNF845, BMS1, AHCTF1, ZNF337,
FEM1B, VPS13A, WDCP, KNL1, PALB2, RAB27B, BBS12, CASK, UNC119B, PLEKHA8, CRYZP1, ARK2N, DUS4L, NARS2, KIAA0753, WDR75, NPM1P9, VWDE, ANKRD40, ADGRA3, ZNF823, RP11-481A20.10, TMEM65, SMG1P5, IQCH,
BBS10, ZNF286A, AGGF1P2, RNF139, CHD8, ZNF30, HOXA1, CTC-455F18.3, ANKRD20A8P, ARL2BP, MAP3K7, ZNF398, USH2A, PTEN, EMG1, DENND6A, TAF2, OPA1, SPATA7, TUBGCP3, ALG10B, ZNF182, TMEM260, CTD-2116N17.1, PTPN3,
ZNF699, ZSCAN32, PIK3R4, ABC14-864958H18.2, LCORL, CERS6, ATP2C1, SETX, OVOS2P, ATR, WDR89, TTN, ALS2, SGMS2, ETAA1, KDM4D, DHX36, ZNF57, CCDC39, RIMKLBP2, ZNF436, ZNF525, GABPA, CH17-5A7.1, DCTN5,
STXBP5, SMYD2, TADA1, PPAT, BRS3, MAL2, ARFGEF2, L3HYPDH, LSG1, CCNJ, FABP5P7, HDHD2, HOXA4, FRYL, BLOC1S5-TXNDC5, RP11-474L23.3, ZNF23, PHOSPHO2, TARDBP, FAR2P2, BRMS1L, RAB28, KIF16B, TAF1, HSPA12A,
GJB5, FAM231D, KCNIP4, ZNF256, SYNJ2BP, TTC4, RPRD1A, CCDC150P1, AUNIP, AC240274.1, ALKBH8, OSBPL3, SDHAP3, ANO6, DNAJC13, AC027612.6, RC3H2, TAF5, SOCS4, NUP107, CAMSAP2, ZNF101P2, CHST10, SPOPL, ZNF420,
RP11-145E5.5, TAS2R31, EFL1, NUP62CL, PDIK1L, DOCK1, PPP1R3D, LRRC46, ZNF627, SLF2, API5, SLC39A10, SLC25A12, KPNA1, PRPSAP2, MFAP3, BIVM-ERCC5, BMS1P4, REV1, MAP3K4, COCH, ZNF721, ARHGAP5, ACTR5
